# increased food intake

Organism: Mus musculus (genes given as human orthologs)
Source: Harmonizome dataset MPO Gene-Phenotype Associations
Set type: phenotype
Association: gene-phenotype associations from phenotyping studies of knockout mice
Measurement: association by various assays depending on phenotype

increase in the total number of calories/food amount taken in over time when compared to the normal state (Mammalian Phenotype Ontology, MP_0011939)

Genes (119):
- ACACB (acetyl-CoA carboxylase beta)
- ACE (angiotensin I converting enzyme)
- ACOT11 (acyl-CoA thioesterase 11)
- ADIPOR2 (adiponectin receptor 2)
- ADRB3 (adrenoceptor beta 3)
- AGPAT2 (1-acylglycerol-3-phosphate O-acyltransferase 2)
- AGRP (agouti related neuropeptide)
- ALMS1 (ALMS1 centrosome and basal body associated protein)
- ANKRD26 (ankyrin repeat domain 26)
- APOA4 (apolipoprotein A4)
- APOC3 (apolipoprotein C3)
- APOE (apolipoprotein E)
- ARID5B (AT-rich interaction domain 5B)
- ASIP (agouti signaling protein)
- BBIP1 (BBSome interacting protein 1)
- BBS1 (Bardet-Biedl syndrome 1)
- BBS2 (Bardet-Biedl syndrome 2)
- BBS4 (Bardet-Biedl syndrome 4)
- BCAT2 (branched chain amino acid transaminase 2)
- BDNF (brain derived neurotrophic factor)
- BRS3 (bombesin receptor subtype 3)
- BSCL2 (BSCL2 lipid droplet biogenesis associated, seipin)
- C3 (complement C3)
- C5AR2 (complement C5a receptor 2)
- CAV1 (caveolin 1)
- CBL (Cbl proto-oncogene)
- CCDC7 (coiled-coil domain containing 7)
- CCDC80 (coiled-coil domain containing 80)
- CCKBR (cholecystokinin B receptor)
- CDO1 (cysteine dioxygenase type 1)
- CEACAM1 (CEA cell adhesion molecule 1)
- CEBPA (CCAAT enhancer binding protein alpha)
- CEP19 (centrosomal protein 19)
- CIDEC (cell death inducing DFFA like effector c)
- CLPS (colipase)
- CLTRN (collectrin, amino acid transport regulator)
- CPE (carboxypeptidase E)
- CRTC1 (CREB regulated transcription coactivator 1)
- CSF2 (colony stimulating factor 2)
- CYB5R4 (cytochrome b5 reductase 4)
- DRD2 (dopamine receptor D2)
- EPM2A (EPM2A glucan phosphatase, laforin)
- FFAR1 (free fatty acid receptor 1)
- FOLH1 (folate hydrolase 1)
- FOXA2 (forkhead box A2)
- FTO (FTO alpha-ketoglutarate dependent dioxygenase)
- FXYD4 (FXYD domain containing ion transport regulator 4)
- GDF15 (growth differentiation factor 15)
- GFRA2 (GDNF family receptor alpha 2)
- GHR (growth hormone receptor)
- GNAS (GNAS complex locus)
- GPR26 (G protein-coupled receptor 26)
- GPR50 (G protein-coupled receptor 50)
- GUCY2C (guanylate cyclase 2C)
- HIF1AN (hypoxia inducible factor 1 subunit alpha inhibitor)
- HNF1A (HNF1 homeobox A)
- HRH1 (histamine receptor H1)
- HRH3 (histamine receptor H3)
- HSD11B1 (hydroxysteroid 11-beta dehydrogenase 1)
- HTR2C (5-hydroxytryptamine receptor 2C)
- IL18 (interleukin 18)
- INS (insulin)
- IRS2 (insulin receptor substrate 2)
- ITPRID2 (ITPR interacting domain containing 2)
- LCLAT1 (lysocardiolipin acyltransferase 1)
- LEP (leptin)
- LEPR (leptin receptor)
- LEPROT (leptin receptor overlapping transcript)
- LIPA (lipase A, lysosomal acid type)
- LIPE (lipase E, hormone sensitive type)
- MARK4 (microtubule affinity regulating kinase 4)
- MBOAT4 (membrane bound ghrelin O-acyltransferase MBOAT4)
- MC4R (melanocortin 4 receptor)
- MCHR1 (melanin concentrating hormone receptor 1)
- MRAP2 (melanocortin 2 receptor accessory protein 2)
- MSTN (myostatin)
- MYO7A (myosin VIIA)
- NCOR1 (nuclear receptor corepressor 1)
- NHLH2 (nescient helix-loop-helix 2)
- NMU (neuromedin U)
- NOS2 (nitric oxide synthase 2)
- NPBWR1 (neuropeptides B and W receptor 1)
- NPY2R (neuropeptide Y receptor Y2)
- NPY5R (neuropeptide Y receptor Y5)
- NPY6RP (neuropeptide Y receptor Y6, pseudogene)
- NR1H4 (nuclear receptor subfamily 1 group H member 4)
- NTSR1 (neurotensin receptor 1)
- OSMR (oncostatin M receptor)
- P2RX7 (purinergic receptor P2X 7)
- PANK1 (pantothenate kinase 1)
- PCSK1 (proprotein convertase subtilisin/kexin type 1)
- PIK3CA (phosphatidylinositol-4,5-bisphosphate 3-kinase catalytic subunit alpha)
- PLIN1 (perilipin 1)
- POMC (proopiomelanocortin)
- PRKAR2B (protein kinase cAMP-dependent type II regulatory subunit beta)
- PRLH (prolactin releasing hormone)
- PYY (peptide YY)
- RAI1 (retinoic acid induced 1)
- ROCK1 (Rho associated coiled-coil containing protein kinase 1)
- SAP130 (Sin3A associated protein 130)
- SCD (stearoyl-CoA desaturase)
- SCG5 (secretogranin V)
- SDC3 (syndecan 3)
- SIM1 (SIM bHLH transcription factor 1)
- SIRT1 (sirtuin 1)
- SIRT7 (sirtuin 7)
- SLC25A25 (solute carrier family 25 member 25)
- SLC5A2 (solute carrier family 5 member 2)
- SQSTM1 (sequestosome 1)
- TCF7L2 (transcription factor 7 like 2)
- TGFB1 (transforming growth factor beta 1)
- TLR2 (toll like receptor 2)
- TLR5 (toll like receptor 5)
- TNKS (tankyrase)
- TUB (TUB bipartite transcription factor)
- UMOD (uromodulin)
- UNC5C (unc-5 netrin receptor C)
- VEGFD (vascular endothelial growth factor D)
- ZEB1 (zinc finger E-box binding homeobox 1)

Link: http://www.informatics.jax.org/searches/Phat.cgi?id=MP:0011939
